Gene list: Regulation of Double-Strand Break Repair via Nonhomologous End Joining (GO:2001032)
Species: Homo sapiens
Database: Enrichr library GO Biological Process 2026
Set type: genes annotated to a Gene Ontology biological process
Resource: http://www.geneontology.org/

Genes (28):
- SHLD3 (shieldin complex subunit 3)
- RIF1 (replication timing regulatory factor 1)
- MAD2L2 (mitotic arrest deficient 2 like 2)
- ACTR2 (actin related protein 2)
- HMGA2 (high mobility group AT-hook 2)
- SETMAR (SET and mariner transposase domain methyltransferase)
- WAS (WASP actin nucleation promoting factor)
- NUDT16L1 (nudix hydrolase 16 like 1)
- TFIP11 (tuftelin interacting protein 11)
- MRE11 (MRE11 double strand break repair nuclease)
- KMT5B (lysine methyltransferase 5B)
- USP51 (ubiquitin specific peptidase 51)
- CYREN (cell cycle regulator of NHEJ)
- KDM4D (lysine demethylase 4D)
- HSF1 (heat shock transcription factor 1)
- PARP3 (poly(ADP-ribose) polymerase family member 3)
- WRAP53 (WD repeat containing antisense to TP53)
- POT1 (protection of telomeres 1)
- FH (fumarate hydratase)
- PNKP (polynucleotide kinase 3'-phosphatase)
- MRNIP (MRN complex interacting protein)
- KMT5C (lysine methyltransferase 5C)
- AUNIP (aurora kinase A and ninein interacting protein)
- SHLD2 (shieldin complex subunit 2)
- PRKDC (protein kinase, DNA-activated, catalytic subunit)
- SHLD1 (shieldin complex subunit 1)
- SMCHD1 (structural maintenance of chromosomes flexible hinge domain containing 1)
- ERCC6 (ERCC excision repair 6, chromatin remodeling factor)
